Organism: Mus musculus
Source: RegNetwork

Targets (2):
- Nudt5 (nudix hydrolase 5)
- Wdr13 (WD repeat domain 13)

Regulator: mmu-miR-463-5p
